Factor: HNRNPLL (heterogeneous nuclear ribonucleoprotein L like) (part 4 of 7)
Species: Homo sapiens
Database: GTRD 20.06
Method: at least one ChIP-seq meta-cluster of the factor in the promoter, -1000 to +100 bp from the transcription start site

Bound genes, continued:
DIP2A-IT1, CAMK2D, ASS1P13, L3MBTL4, ANKRD36C, ZFPL1, ENSG00000276470, SPECC1-DT, NPPB, AHCY, TNNT2, BCL11A, CDS2, SH3BGRL2, OSTM1, CPED1, RAET1E-AS1, SREK1, POFUT1, DNAJC27, GOLGA7B, HDIP1, DPM3, TM2D3, ERBB2,
MIR3681HG, PGCKA1, ENSG00000279827, USP30, RHOG, WDR76, HLA-DOA, AC068724.1, GRAP2, GNAI2, CENPM, WT1-AS, FSCN3, CBLB, ZSCAN31, LINC00853, FBXL19, PSMD7, ZNF778-DT, CAMKMT, RARA, PARPBP, ACTG1, OTUB2, MRM2,
DIS3L-AS1, TTC31, MRPS25, ST6GALNAC2, RPS9, TTBK1, LOC124906712, CARS2, UHMK1, MHENCR, SNORA26, ENSG00000200385, TMEM242, CPSF6, MSH6, ETV1, ENSG00000234233, NOMO3, ZCCHC9, TTC36-AS1, NTRAS, KAT6A, DDRGK1, CFAP53, ZNF326,
AC106820.4, AC020978.4, TNFRSF19, CRYBG1, IQUB, TMEM235, ZFAND5, TXNRD1, VWA8-AS1, AC009403.2, AL161669.1, LINC01844, TP73, LRIF1, LINC00479, MRPS17, MRPL32, IFT70B, POLR2J, ANKRD34B, AC053503.5, ALKBH2, ENSG00000265179, GCC2-AS1, PCBP1,
EFNA2, ZNF622, MAHAC, ENSG00000232553, AC087289.5, DRC10, CNNM2, ENSG00000203706, CELF2, DUS4L, MED13, RUSC2, RNF128, LIN52, MRPL58, ENSG00000256917, COCH, SLC16A5, SLC12A2-DT, RPP30, HRH1, LHX9, KCTD7, MIOS, AL133396.2,
RARS1, ELP6, ST8SIA1, ARF3, ENSG00000283494, SEPHS1, AC098934.4, PLK3, HEMK2, SPRED1, NUDT19P4, EDIL3-DT, FBXL8, KLHDC8A, PIK3R2, CTSB, C10orf55, LAMP1, RELL1, TRAM2-AS1, AL499627.2, PRDM1, TSPAN15, TMEM11-DT, ENSG00000276141,
SAP30L, CHCHD1, SEC22A, WDR5B-DT, NFIC, SLC16A11, ATF6, TTC23, ABHD14A, GOT1, TRBV5-4, EVI5, PPP2R3A, MAD2L1BP, GAR1, POGZ, PBK, RNA5SP240, SLC31A1, NEU4, INSM2, AL031432.3, BBC3, NUDCD3, KAT7,
ENSG00000232352, FSBP, AL133372.2, ATP2A1-AS1, PRIM2, KY, PRPF38B, HCFC1R1, AC026191.1, ANKRD13B, AL136131.3, MYCBP2, SRSF9, AKAP11, BHLHA15, DECR2, LOC124900339, ANKIB1, ZNF503, RHBG, DNAJC9-AS1, ENSG00000233928, VPS29, TRIM13, DNAJC13,
AC068385.1, ADAMTSL1, AL160411.1, DISP3, ZNF300P1, GNAZ, YES1, AC073842.2, MFNG, ZNF696, SNAI1, CWC27, TPRN, XYLT2, ENSG00000266824, ZFYVE9, MTARC2, BECN1, FABP3, MFF-DT, ZNF48, PRRC2A, LOC105374655, MTERF2, MAMSTR,
PAX8, AC004156.1, ENSG00000253720, PPHLN1, RBPJL, FOXA1, FOXS1, DPP10-AS1, HHIP-AS1, AC145285.3, PDE2A, GRHPR, FGGY, RIBC2, KRT18P4, FOXN1, AC009041.4, TTC27, ENSG00000231881, G3BP1, CYB5R4, C8orf76, AC108002.1, SH3BP5L, EIF2D,
CNOT10, CYB5R3, ENSG00000263917, ATP8B3, AL353801.3, DYRK3-AS1, NT5C1B, ENSG00000235151, SNORD95, ENSG00000259738, TVP23C, COXFA4L2, CAMKK2, CTIF, AC068389.2, LOC124902105, CWC15, AC126118.1, AC007283.1, ENSG00000278966, SAMD12, SPHK2, DYNLL2-DT, ENSG00000265136, ENSG00000200084,
MCCC2, AC064801.1, AP001267.1, MAMLD1, IQCC, PTGDS, TCTN1, ENSG00000234350, UBA5, ADGRV1, NEK8, PSMG4, DAZAP1, AK7, CACNB2, CYP51A1-AS1, PON3, PRMT6, LRAT, RADX, OTUD4, ZNF628, RNF130, ZBTB22, ASPH,
PLK5, DIS3, MED8, SLC6A9, SNX8, DLG3-AS1, PRDX5, CHN1, SDSL, ENSG00000268750, ENSG00000239539, DNAJA2, NOL3, WAS, PDXK, LRRC61, MIR377, RABIF, ENSG00000178130, EPB41L3, FZD4, PGAM5, RBM18, SYT7, AC110716.1,
KHDC4, ENSG00000254779, DZIP1, LINC02609, AC021549.1, NDUFA7, ENSG00000232756, ARID2, PPP6R2, ENSG00000253390, SMAD1, BICD1-AS1, HSD17B8, RASSF5, ENSG00000229032, CREBL2, COG2, EP400, DYNC2H1, ZKSCAN2-DT, RAP2B, ENSG00000226036, TMEM218, RNF5, POLE2,
SEMG2, RBM17, CCDC74A, SLC39A7, DCAF7, NPAS1, METTL25, SNX6, MIR3131, MIR425, ENSG00000224086, NFYA, LSM11, LOC388282, RAPGEFL1, KCNIP3, CELSR2, SERPINC1, OTUD1, ENSG00000250061, ROCK2, ENSG00000244490, ZNF892, PRTFDC1, USP22,
ADPGK-AS1, YTHDC1, STMN1, RSF1, F11R, RN7SKP210, RWDD3-DT, ENSG00000276105, PHB2, POP7, ANKRD11, PREPL, LPCAT2, LOC730098, ENSG00000231770, SRP9, CIT, PIGO-AS1, SAFB, OCEL1, ZNF34, RNF32-DT, CHIC2, ENSG00000259353, ENSG00000204685,
CARD8, ENSG00000236555, P2RY8, NEIL2, KIF25, CARMIL1, AC051619.7, AL590438.1, HCG20, FHDC1, CMTM6, CORO1C, DCAF13, CORO2B, MTAP, SRF, AC104129.1, S100A6, CXXC5, Z97205.1, TRIP13, ACTN4, AGK, TICRR, ZNF606-AS1,
HELLS, AC068418.1, ZNF445, FZD6, RNVU1-28, ENSG00000230337, WT1, WDTC1, RNA5SP122, GLT8D1, HPCA, USP49, IL32, ENSG00000270876, NGEF, COG3, RPS12P29, WWOX, BATF3, CALR, ENSG00000255073, CCDC87, ENSG00000276991, LARP4B, YPEL5,
CCNO, ENSG00000230618, ASTN2, UBQLN1, ANKRD19P, LINC03009, RGS14, SLC6A20, MAP3K20, ZSCAN32, AZIN1, MIR661, AMIGO2, SRCAP, PRP4K, ORMDL3, PGK1, ENSG00000272822, ANKRD20A3P, TMEM167B, RPS6KL1, NRDC, PGBD5, PRELID3A, ENSG00000223349,
ELK1, ENSG00000141858, CEP95, HSBP1L1, KIF23-AS1, ZKSCAN1, ENSG00000257520, ZNF629, SNX9, AKAP17A, MDN1, ZSCAN29, RNA5SP493, FBXL14, RRP8, ENSG00000255517, AC015802.1, PIDD1, RPL26L1-AS1, RNY4P29, GNGT1, ENSG00000266575, GTF2F1, ENSG00000181222, LNCOC1,
RAPH1, C1QBP, ZNF621, ENSG00000165121, DLG5, CEP135, AL031848.1, SUSD2, UICLM, ZNF230, VPS18, LINC02709, PELI1, AC114956.3, RGS9BP, ENSG00000226419, TRIM46, ZNF713, INPP5A, ZDHHC12, ENSG00000214439, ITGB8-AS1, AL355297.2, FAXDC2, C19orf47,
IFRD2, ENSG00000259404, PDCL2P2, ZSCAN18, ENTPD6, GORASP1, EIF1AD, ZNF345, TTC39B, DCDC1, ENSG00000245904, RNASEH2B, RNF121, METTL15, LYST, ADNP, PRKG1, ENSG00000267750, TENT5B, BLCAP, SLC52A2, C12orf43, CERS2, GLI2, FXN,
SMARCD2, KREMEN1, PEX6, POLR1A, ENSG00000260498, PHKA2, PLEKHA8P1, RET, HM13-AS1, DNAJB2, SLC35A4, GSPT1, ACOT7, BX323046.1, NPEPPS, PDE5A, MRPS18A, PHAF1, H3C1, ENSG00000249312, CCDC163, USP9X, IGDCC3, ENSG00000224467, ENSG00000236617,
AC005379.1, TINF2, TAF1A-AS1, CCDC183, FAR1, PRPS2, ZNF285, HHIP, C19orf38, DENND5B-AS1, SCNN1A, SLC30A7, NUS1, TSHZ1, CTBP2, MSRA, ZNF433, SMIM5, TOP1MT, IGLV1-36, FIG4, TMEM132B, NOXO1, ZFHX4, AC022146.2,
H2AC10P, SLC25A29, RHOU, AC068831.6, ABTB2, AC018558.1, NELFB, KMT2A, MRPS2, ENO3, SCAPER, SMARCC1, RIPOR3, AIF1L, BLOC1S3, RSPH3, AL009181.1, MIR130A, NME9, RAB14, AC012615.2, AGT, DGUOK-AS1, PPID, UPK1B,
LOC100506405, MAPK8IP2, PACS1, C2orf72, PIAS1, PRR22, COPS2, EDIL3, AKR1D1, MRPS10, CCKBR, AC004895.1, GAR1-DT, IL17RB, ITGA2B, ENSG00000253653, NPHP1, ENSG00000257129, RNVU1-19, CHD1, VGLL3, ENSG00000233915, MRPL46, CNPY2, ENSG00000283208,
NIBAN3, CSMD2, AL161729.1, ALG1, CINP, AC087164.1, LRIG2-DT, HIC1, KPNA3, RANGAP1, SETD1A, QSOX1, WNT10B, HTT-AS, MIR3195, KLF5, AL390866.1, DIPK2A, REC8, ST6GALNAC4, CDC42BPB, AF064858.3, ENSG00000259943, GLDN, ENSG00000267472,
MIR3196, PDCL3, PPARA, ENSG00000249345, AC104123.1, WDR83OS, CYBRD1, DSEL, JDP2, PCGF5, CRHR1, MIR152, AP000347.2, AC106799.1, PEMT, ENSG00000281348, PHF20L1, ENSG00000229609, TNFRSF10A, ENSG00000264066, MED9, MCRS1, ENSG00000237514, ASAP1, ENSG00000267778,
ANO10, RSL24D1, PAPPA, VAC14-AS1, GALNT9, TPGS2, ENSG00000250349, ARL13B, AC130371.2, ENSG00000229766, BAG5, AC068473.5, MDC1, FSTL5, MUL1, SGPL1, LIX1L, FBXO6, AKAP5, TTLL11, LINC00667, SPACA6-AS1, PTPRS, SELENBP1, GON7,
COPZ2, CCNG1, TRIM50, CIPC, AC004839.2, PDCD5, CCNYL1, FRAT2, TAF1C, SAP25, FAM3A, NSUN4, AAMP, RPL26L1, NFKBIE, ITPKB, ENSG00000124224, SARS2, C14orf39, MYO1C, AL139424.1, EIF4E, DMAC2L, ENSG00000267598, ZNF619,
RICTOR, AC127496.6, SCARNA2, ENSG00000237194, AC233992.3, CD274, RPUSD1, GNAI3, NDUFAF2, TFE3, MASP2, RAB30-DT, SH3BP2, RAB28, LONP2, TUSC2, ENSG00000237298, ZNF641, RORA, MUC3A, AL109811.4, AL359711.2, SRXN1, TBC1D4, AC090510.2,
ODAD1, KAT6B, COX6C, PHYHD1, BUD13, BCL6, PATL1, NOA1, CARHSP1-DT, DNAAF10, ENSG00000273270, AL139384.2, EIF4B, MYO1H, SOCS3-DT, LOC284798, N4BP2L1, MRRF, ENSG00000265099, SNRNP70, MLF1, LINC00869, GNMT, ENSG00000261348, SPMIP4,
TENT2, AC074135.2, CKMT2-AS1, B4GALNT1, XPNPEP3, NEIL1, LOC107984643, ITM2B, TARBP1, NDUFA13, RCOR2, SYT15B, ENSG00000260240, ACP7, OSCP1, DTX2P1-UPK3BP1-PMS2P11, LINC02716, AP006621.4, KSR2, MTA1-DT, PFDN4, ENSG00000249740, AL022157.1, FKBP14, NAA30,
STON2, ENSG00000279257, FOXRED1, DNHD1, GFI1B, TM6SF2, DUT-AS1, ENSG00000271414, ENSG00000276067, MAPKAPK5-AS1, RCN2, ENSG00000254114, RSPH1, ALKBH4, SFTPD, ENSG00000253981, ACD, LRRC20, ARID3A, TMOD1, AL583722.1, H2BC15, PAN2, CDK1, AC244453.2,
MED20, LINC00652, LINC00665, ZNF672, TSEN34, TMED5, ENSG00000205360, AC010997.3, CRYL1, RPF2, ENSG00000237861, TACO1, ENSG00000261215, RPA1, KIF27, POLR2B, SLC30A4, CARNS1, RAB24, PABPC1, AKAP13, HNRNPF, CLCN7, ENSG00000248587, SCUBE3,
IFT43, ENSG00000223478, ATP2A2, DENND6A-DT, ABCD1, RECK, SNX22, DLGAP5, RAD18, INTS3, TEC, ENSG00000260565, UBALD1, BKGD, ARL3, LOXL1, ENSG00000259424, IRF2, ARHGEF17-AS1, ELL2, RPS27A, PPIA, LOC124900188, IGSF8, CTBP1-DT,
GALNT18, NKIRAS1, PIP4K2C, RASL11A, CTHRC1, SERHL, SPIN2B, RUFY3, ENSG00000261242, UBR3, MED19, VAMP4, OSBPL8, PAICS, ENDOV, DOK1, VAV2, GHRHR, ENSG00000230769, TPT1, ENSG00000279613, REEP1, SFT2D2, HES6, BCL3,
TUBG2, TSN, KAT2B, ZC3H6, ENSG00000235663, PLK4, WDR27, PLPPR5, KLHDC8B, EIF4E2, SH3BGR, MIR4757, CPLANE1, KRT18P5, NUP62CL, MPC2, SNRPB, JSRP1, TRIM29, TMCC2, FBXO24, AGPAT1, LINC01300, ENSG00000258384, ENSG00000257954,
FANCM, MTMR2, EMP3, EXD3, ENSG00000276859, TMPRSS9, SLC10A3, RAB40B, PELO, WHAMM, TMEM41B, MGMT, DLG4, LIN37, MMEL1, HOXC8, LOC124902101, PPIL2, TMCC1, CLUH, SEPTIN7, RABL2B, AKT1S1, PHPT1, TOR1AIP1,
SDE2, IGF2-AS, IMP4, GFM2, GREM1-AS1, C1orf50, FOXG1, MRPS9-AS2, ENSG00000279161, DRGX, RNA5SP448, ENTPD4, TRMT112, SLC19A3, ATL2, PIH1D1, MAPK7, GGCT, ZSWIM2, AHNAK, SHROOM3, BAZ1A-AS1, SLC15A4, ENSG00000215464, AP1B1,
TSC22D4, VSIG10, DUSP2, ENSG00000279114, AC018653.3, ENSG00000264431, SNORD25, NUP50, DAG1, AL592494.2, IRAK1, ENSG00000277809, CLK1, TBC1D15, SAAL1, ENSG00000228175, YY1, ENSG00000233108, RIMS3, FIBCD1, RPRD2, ASS1, KLHL17, TOP3B, AC079949.1,
TXLNB, GNPTAB, MEN1, GTPBP1, SYNC, ALDH16A1, FADS3, MRPL22, WWTR1-AS1, WNT2B, AL035427.1, DND1, COX10, POGLUT3, SIK2, IGFLR1, AK2, ING4, RPL4, LSM8, ZNF718, TMEM216, ANXA7, RNU5E-1, AL139035.1,
DRAM2, SIN3B, CHST8, ATP7B, PHF7, LANCL2, ARMCX6, CBR1, LINC03100, ENSG00000267228, TFPT, GNAI1, ENSG00000224322, HELQ, IZUMO1, LINC02579, INTS5, PHLDB1, KIAA1328, AL132857.1, UCKL1-AS1, MCTP1, RPSAP31, SLC25A34, SEL1L,
ENSG00000277511, HNF1A, TBX2, ENSG00000279791, MKRN2, NTN4, SLC29A1, HNRNPLL, VEGFB, ENSG00000272662, PMPCA, CHST10, PIK3R1, ENSG00000269035, PPIL3, REPIN1-AS1, AACS, PLBD1-AS1, SLC2A13, STMND1, COX4I2, TSPAN4, SEC13, FLJ16779, PPM1F,
ENSG00000259784, CEACAM16-AS1, UBTD2, ADPRS, RPL21, GRAMD1B, ENSG00000242759, LIN28B-AS1, KCNK6, PRR5-ARHGAP8, YBX1, AC124066.1, RRP15, DSE, ENSG00000264538, SYTL1, NBEA, ENSG00000225407, TMEM175, ENSG00000229259, CRHR2, FBXO34, ZNF852, RPS17, H1-10,
ENSG00000283228, AL162231.2, PRMT2IP, FSD1, LINC01780, NAALADL2, CPLANE2, STK17A, KIF20B, AC087276.2, TEX10, RNA5SP207, ATM, MKS1, CMC1, CENPN, IFT22, DRC5, ZNF180, DNAJA2-DT, ENSG00000257839, MAP3K2, ZNF766, TRAF6, NDNF,
FAM120A, ASB13, STOX2, DPY19L4, SRD5A1, ENSG00000257119, LMAN1, ZNF829, TSPAN13, FCRL5, WDSUB1, RAB5IF, MBD2, PITPNA, ZDHHC24, MTA1, ENSG00000228293, FOXA3, NPTX1, ENSG00000274317, APOH, DNPEP, TBC1D29P, ZNF584, ENSG00000283352,
RC3H2, LRIG3-DT, OAF, TGFB1I1, ZCCHC14, PDE9A, ANTKMT, HSD11B2, ACADVL, MESP2, RAG1, HELZ2, DOC2B, BCOR, AL138966.2, ERMP1, TBC1D8-AS1, DAO, XPO5, SUSD6, SNORD84, ZNG1A, LINC00574, CEP164, HEYL,
MARCHF6-DT, MTHFR, ENSG00000254518, CCDC125, TNS4, PES1, TRIM8, ARL2-SNX15, AC114803.1, TECPR1, PCED1A, MCHR1, AC003102.1, ENSG00000205534, MIR31HG, AC012615.1, H2AC12, TOM1L2, RN7SL708P, AP003900.1, SAPCD1, MIA2, LRRC59, TRIM32, AL132711.1,
HMG20A, FHIP1A, NUP85, AC127029.2, TAF9B, NPHP3-ACAD11, HAS3, ARPIN, ZNF483, CARMIL2, AGBL5-AS1, LOC100133225, FERMT3, TNRC6A, LGR5, ZCWPW2, ENSG00000236021, NRXN3, MYH14, NME3, IL18R1, AFAP1, LINC01409, POMK, CHLSN,
WDR53, TDRD6-AS1, SPRED2, PRRX2, ENSG00000233766, ENSG00000248092, STAT1, PBX1, ERCC2, ZNF227, PSME4, AP005328.1, MCOLN1, B3GALT6, RPTOR, RNFT1-DT, CASC3, ENSG00000267063, LGALSL, RBM33-DT, ZNF212, SYNPO2L-AS1, ENSG00000279877, ENSG00000269646, UBE3C,
ZGPAT, ZDHHC8, C17orf75, ELAC1, ATP2C2, PET117, LINC00494, PIK3AP1, HSPB8, ENSG00000276494, DBF4, ENSG00000238249, STRN4, ABCC9, PYGB, ENSG00000259788, AP3M2, AC021016.3, SNORA73A, FAM217B, KCNC4-DT, AL355472.2, PTP4A3, FAM107B, CEACAM1,
TMEM9B, PTDSS2, PLXDC2, SNTG1, ENSG00000271888, MIRLET7IHG, CD247, MTPN, ABHD4, ENSG00000216775, NOLC1, CNIH1, ENSG00000270504, SCN3B, STRBP, ASIC1, RHOQ, PARP3, PRKAR1A, RALA, ARMH1, AC139887.1, SAPCD2P4, ARMC1, POU5F1,
REXO5, CDC6, HMCN1, RNF146, ENSG00000257935, RPL24, FBRS, PYY, USP42, PRR13, LINC00886, RAB13, KCNJ6, LINC02018, ENSG00000237380, METAP2, COA1, AC145124.1, FBXO10, CFAP74, CADPS, AASDHPPT, HCG27, ITGA4, BAK1,
AL355490.2, HOXB3, HS3ST3A1, RCC1L, PKD1L2, RND2, AL110115.2, GMNN, TSPAN33, MEIS1, IRF3, PIAS4, SLC35D1, SON, LINC02590, ENSG00000268279, ENSG00000178882, RASSF7, ENSG00000203441, EOLA1, POLR3GL, SNORD22, AC007686.3, ENSG00000236053, CERKL,
PAFAH1B3, AC006504.7, ITGA2, LINC02693, TMEM87B, HAUS8, RAB8B, MIR3147, APEX1, RNF126, LHFPL1, RPP21, COL27A1, GAS2, GOSR1, CFAP44, HECA, RNU4-2, LOH12CR2, ENSG00000227959, CTSL3P, H2BC7, LINC00620, MTERF4, ENSG00000261717,
TBKBP1, SLIRP, ZNF546, POLDIP3, ENSG00000272562, ZNF554, ALOXE3, AC099811.5, CCDC78, ELP1, CYB5D1, TEN1, ENSG00000198454, ENSG00000254536, CFAP276, ENSG00000268364, ENSG00000275110, RGP1, CHROMR, ENSG00000225234, C5orf34, TRBV7-9, MRPL3, CA5A, GNA11,
CPAP, HSDL1, MGAT4B, CHST5, NPRL2, FAM117B, TERC, TMEM266, LINC01750, NRSN1, KDF1, SGMS2, NUDC, LOC100506235, VWA7, ATE1, MPO, KRT15, RRP1, MT1A, AC008734.2, CRCP, TSNARE1, LGI3, EAF1,
IFI27, ST6GAL2, FBXW11, GIPC1, KIAA1671-AS1, HIBADH, TNIP2, ENSG00000215905, CD101-AS1, RUSC1, ALYREF, SNRPD3, C15orf40, CWF19L2, C16orf95, ENSG00000144455, EXO5, MAP2K1, GHDC, SNAI3, GATAD2A, PPP4R4, SAMD15, PLA2G4F, MROH1,
MED16, ROR1, UQCR10, RNF169, SLC49A3, ATAD3A, ENSG00000279601, CU104787.1, RHOBTB1, RPS15, AC005288.1, GMEB2, SNAPC4, ARHGEF16, ARMC9, KATNIP, MIR1205, LOC100128770, UGGT1, ENSG00000256028, ACYP1, ZNF699, SUCO, ENSG00000262001, SALL1,
NMU, TOX, GRM7, FANCB, CDHR3, ENSG00000249673, ZNF432, AC106028.2, LINC00957, FGD3, WIPI1, PRMT5-DT, ENSG00000233044, RNU1-38P, C8G, NUFIP2, EXOC3L4, CAPN5, ZXDC, RMND1, C8orf88, PTGES3L-AARSD1, AC005540.1, ABCA7, CCDC124,
ENSG00000266891, AFG1L, TSFM, SBF1, AL359182.1, FIRRM, ZNF600, NAT14, ISX, SAXO5, FLVCR1-DT, SCAND3, ZWINT, WDR5, INTU, TMC8, CLK2, ENSG00000236540, LCA5, ENSG00000234699, TTLL9, ENSG00000263013, ENSG00000248740, LINC00486, CABP1-DT,
LRRC73, GDE1, ENSG00000204894, ZNF319, MACROD2, RSL1D1, RBM42, MYBPC2, RUSC1-AS1, NOP2, TRA2A, GSAP, TMEM184B, EFHB, TRAF3IP2-AS1, SMIM10L2B, ENSG00000230866, RASGRP2, LINC03065, ZSCAN10, CEP162, LINC02280, CD24, LRRC27, CTBP1,
AF111167.1, ENSG00000257489, HBP1, AFG3L2, DHDDS, ENSG00000250666, GNG4, METTL3, LINC02108, GPR37, GBX2, LTBP4, FHOD1, ACTL6B, DNAAF6, GNG2, PSMD4, MARS1, LINC02739, FASTKD4, ENSG00000276185, PLK1, POLR2L, RPGRIP1L, POLR2J3-UPK3BL2,
AGBL4-AS1, ENSG00000278995, RNF20, KCTD11, SNX10-AS1, SOS1, MIR4733, SLC66A1LP, ENSG00000233806, ENSG00000244585, SCARB2, MAN2C1, ITPKC, PILRA, HS3ST1, ARHGAP31-AS1, MIR3663, PRRG1, TMEM51, ENSG00000280406, SHISA8, SERTAD2, SLC41A2, NIPAL3, IARS1,
ENSG00000240050, IL6ST, ENSG00000232065, TOE1, CYP21A1P, GLRA3, ACO2, RACGAP1, MKRN1, EXOG, SALL4, MTRES1, LINC01778, GOPC, ELMOD1, LOXL2, TMEM68, PLD1, ASGR1, MRPS6, HRCT1, TACC2, ENSG00000280225, ERV3-1, SERPINA10,
ENSG00000233203, CRIPT, TP53BP2, LCN9, ENTPD7, ENSG00000235280, SNORD33, C1orf52, LINC00904, MAN1B1, VSTM2B, AC008525.2, DIRAS3, KRT19, DUT, MST1R, ADCY6-DT, DCAF11, ADAT3, WRAP73, ZNF653, ZBED3, ATXN7, HAUS3, SNRPN,
DCAF5, RAD51AP2, DACT3, ENSG00000234685, CYFIP2, FAM13B, AC211476.2, KRTAP10-2, ENSG00000270591, TAF7, RBM5, PRDM16, MAL, ZFP62, RIC1, PPP1R13L, LIAT1, PTK7, PSMC2, THAP9, ILF3, WARS1, RPA3, AC027682.6, ENSG00000277967,
AL451085.1, TRIM23, PPA1, ARSK, ENSG00000259144, VOPP1, ENHO, CA11, ANKS6, ZNF354A, TRMT11, SELENOK, NDRG2, TPH2, ID3, RPL26, CDK16, VPS28, PLEKHG2, ENSG00000253552, SNHG16, SUGT1, LIPE, LBX1, SSU72,
PGR, TYW1B, ADCY1, LINC02749, LY6D, HVCN1, IDI1, ZNHIT1, DPH1, LINC01162, CREB3L2, TOX2, YPEL2, ENSG00000249986, FEM1AP3, PRKD2, HNRNPUL1, ADCY7, PGP, UBE2G1, AP001107.3, ENSG00000259080, ENSG00000230914, SACS, CYP26B1,
DPP10, PTPRD-AS1, TSPAN32, MTHFD2, STK17B, ENSG00000228485, FAIM, MIR615, PROX1-AS1, AL691403.2, DNAJC3, LRRC57, LOC105369728, SSX2IP, MIR6722, BICD2, ENSG00000264914, ARF4, CR559946.1, RBM22, EML2, UCP2, ENSG00000249412, TGFBR3, C1orf74,
PSMB10, UTP14A, SEC14L4, MEGF6, MAPKAPK5, ENSG00000223768, BYSL, RHOBTB2, AC116351.2, BRSK1, TAP1, DHRS12, ENSG00000248727, RSPO3, SMU1, HPN, ENSG00000255234, BLOC1S4, DDA1, LRRC56, PPP1R3F, LINC02898, CAPN9-AS1, ECHDC2, TECR,
ENSG00000274605, APOLTP, SVIL, RABGAP1, TMEM8B, GRK4, HEXB, ERC1, ANKRD36B, BMPR1B, TMEM229B, SEPTIN7-DT, CYFIP1, PPM1D, CSNK1G2, HTATSF1, TSPAN3, DIPK1B, LOC124901355, ENSG00000259059, LSS, SNHG11, ENSG00000235159, ENSG00000258658, TPBGL,
OGFRL1, LIPA, MMP24OS, ROGDI, CRISPLD2, NCK2, HDAC7, EXOC6, NGDN, PRR11, GLS2, ZNF45, HMG20B, PIAS2, HIGD2B, ENSG00000187695, OSBP, ENSG00000281501, SUGT1P1, AC087393.2, DNAI3, LHPP, METRNL, PRMT2, CACTIN-AS1,
TMEM179, LPIN2, MIR4635, HOXB7, TSHR, TAF15, CCDC33, ECD, IRF7, ENSG00000231208, ENSG00000255045, ZNF853, PLEKHA2, ENSG00000282381, SLC38A12, CTSC, TTI1, DCHS2, HADH, AL671710.1, ATRX, LDHA, ATP5MF-PTCD1, SDCCAG8, MIR7973-1,
ERMAP, RFC4, PIP4K2B, ENSG00000279495, PRMT1, LOC107984948, ENSG00000184414, ENSG00000271040, AC008572.1, MIR3913-1, MIR4482, AOX1, RNPC3-DT, MIB2, GABPA, ORMDL1, ENSG00000269961, ZNF101, RABGEF1P1, RNF149, TMEM191B, APBB1IP, SNRPG, CEMIP2, CTNS,
IRF6, CT70, PTPRG, ZBTB10, LRRC8E, FBXO46, BRAP, ENSG00000240006, RALGAPB, ENSG00000236894, SNORD118, KLHL28, ENSG00000227492, SNORD30, PDK2, SEC61B, GTSE1, NAA10, RABGGTA, SNORA24, COL13A1, TTC19, LINC01315, PLBD1, B3GAT1,
ENSG00000275198, ENSG00000268107, RAD21-AS1, FAM86HP, ARHGEF7-AS2, IFT80, ZBTB44-DT, HSD11B1-AS1, TBC1D17, LINC00661, RTEL1-TNFRSF6B, EYA3, SCAMP2, KMT2B, ENSG00000280440, ANXA9, PRRC2B, SET, TRIB1, WDR13, AC109322.1, USF1, HSPA1A, ENSG00000253919, MSH5,
ENSG00000257126, CTNNA1-AS1, ANKRD27, MYRF, GNPDA1, CTBS, RABAC1, LOC100418888, DSCR8, TP53I13, P3H2-AS1, ENSG00000268230, DAPK3, CKLF-CMTM1, BRCA2, STAG3, ZMIZ1-AS1, LTN1, ENSG00000182814, MAGEH1, DCUN1D2, APOBEC3B, KCNA7, ENSG00000248050, SERPING1,
GALE, MLLT10, IFITM1, RNA5SP190, MAGOH, NCOR2, STPG2, DCTN5, ANKRD6, ENSG00000272679, ENSG00000256950, ANKRD33B, MIR548AW, ENSG00000270299, DNAJB5-DT, CLDN5, LOC124904631, PPFIBP1, CXADR, SNCB, PLPBP, CRAT, FAM228A, USP7P1, TP53INP2,
NAB1, ZNF536, CDCA2, APOBEC3G, ARMC10, AIRIM, LOC105370947, SLC16A8, ENSG00000258802, PRUNE1, C1RL-AS1, LHFPL2, SLCO5A1, MOB3A, LOC105372165, ANO1, SAR1A, TPK1, ZCCHC12, RABEPK, ENSG00000273628, PODN, ENSG00000267321, SPACA6, LINC03021,
RAPGEF6, CDV3, ENSG00000257800, MAPK1IP1L, ENSG00000279691, MOV10, CYRIA, USP25, ENSG00000227398, SNORD96B, NCOA3, ENSG00000267699, CYLD, FDXACB1, TMEM94, LOC100419928, AL591222.1, NDFIP1, SLC7A5P1, SH2B2, KLF3, AC118755.2, ENSG00000273674, ENSG00000259577, IL17REL,
WDR62, LIME1, NKD1, TUB, PSMA5, ISG20L2, APP, POGLUT2, SCLT1, ADK, MIR3189, LOC102723324, PRXL2B, AC093512.1, MIR100HG, RPRD1A, MIEN1, MMP28, H2BC21, H4C1, TMEM230, STX18, AL109614.1, ABI2, LOC124909425,
KCNC3, RBPJ, ENSG00000280265, PASK, SORBS2-AS1, PEAK1, RHNO1, MIR6880, IFNGR2, NFATC2, ENSG00000141979, MRPL53, ORMDL2, MPDU1, PACRG-AS1, CHMP5, LAMC3, ABCA3, AC010980.1, NID2, KLF13, CXCL3, TSTD3, ICAM5, KRTAP6-3,
MCU, PRKCZ-DT, MIR4665, ZNF692-DT, TRMO, MEA1, INPP1, SH2B1, WARS2-AS1, AL606970.2, SNRPB2, NELL2, SCD5, TMEM11, RPL12, FAM111A-DT, KIAA0930, LINC01305, SLC12A3, DAPK1, IGLV3-17, GTF2A1L, TNFRSF6B, PGRMC2, PPCDC,
CLDN19, OSBP2, PDSS1, AC008438.2, CCDC136, MIR4522, PKD1, RLBP1, MRPL37, DBNDD1, ENSG00000283430, WDR38, ENSG00000238045, SLC22A31, USP31, TMEM275, PTP4A2, UBFD1, HEATR5B, ZDHHC14, FOXC2, GJC1, FBXO44, KANTR, PERM1,
LOC100652758, MGC16275, PKN2, WBP11, CPEB2-DT, SMARCD1, FANCG, MEIS3, COQ4, NSUN3, IKBKG, PCMTD1, ZBTB47, ALG13, PTPRT-DT, RNVU1-2A, AC015813.4, RASAL2-AS1, ENSG00000279277, PDE4B, MIR193A, IDH3B, TSPAN31, ENSG00000250938, ADGRG3,
SLC5A4-AS1, PAIP1, ENSG00000229658, CCDC9B, MAPK8IP3, SYCN, FAM204A, MRPS33, KBTBD3, SELENOI, PCYOX1, SLC7A2, PTGFRN, IL38, ZNF559, SYT8, EDEM3, KAZALD1-DT, KLHL2, ADAM33, METTL2A, CDC42EP1, CDH1, ENSG00000273244, FOXI1,
SRSF6, CALML6, ZC3HC1, ENSG00000259316, AGPS, CATSPERG, IZUMO4, CDIP1, ENSG00000279372, BTG3, ENSG00000251279, PITX1, ZNF385A, ZNF426, SLC20A1, UBE2L5, QRSL1, CAPS, CFAP58-DT, DNAH8, OBSCN-AS1, DUSP11, MPV17, AC011511.3, RAB5C,
CRPPA, TYW3, PNPT1, ZNF865, FA2H, KMT2C, FHIP1B, VTRNA2-1, TMEM63A, TOMM6, GRHL2-DT, AC104695.3, RAB3B, TDRD7, RNASE4, AC018731.1, SLC16A9, MIXL1, ENSG00000260340, NUP133, MIR6853, GALC, DCAF1, ITGAM, C4orf33,
TMEM91, TSC2, CHTOP, ENSG00000177337, ENSG00000274430, NEDD8, GAS5, RSRC2, RPS27AP4, NOC4L, KLF10, RNU6-1272P, ZBTB9, AC018552.2, NSG2, ZNF114, ENSG00000255642, SLC2A1-DT, SPATC1L, KARS1, AC002310.2, AL139099.4, PRDM2, NECAB3, GLTP,
ABHD10, CCDC82, PPP1R35, KCTD16, REEP5, GNAO1-DT, PSMD6, AC006511.4, SLCO3A1, AGTRAP, RNVU1-34, ENSG00000258777, TPCN2, PHF10, FAM86B1, CRYGGP, IRX5, ENSG00000258677, GET1, FRRS1L, SNORD54, ASXL3, CAMSAP1, ZSCAN30, AC008735.2,
MRPL33, SERHL2, CREM, ENSG00000257155, NREP, ENSG00000214646, ENSG00000260608, ENSG00000279491, SNAP25, ZNF746, ENSG00000255236, APLP1, PIGO, DIABLO, EEF1B2, MMUT, TDP1, SEC23IP, SLC8A2, DEGS1, KMT5A, HMX3, AP003068.1, IFT74-AS1, CCK,
PLEKHA7, TIGD6, ENSG00000256030, SRPK3, ENSG00000279244, NMRK2, KLF16, MCTP2, FAM184B, WDR19, TRPC4, IQCB1, PLSCR3, ENSG00000253889, WNK3, PSMG1, ENSG00000215353, PINX1, ZSCAN9, ERC2, STXBP2, LRPPRC, MCF2L2P1, CAP2, GPR68,
ENSG00000257941, IPO8, MGAT5B, C2CD5, RAB5A, ARPC4-TTLL3, ATF7-NPFF, ENSG00000228816, RAD51AP1, MCM8, PTP4A1, ENSG00000260430, RPS2P46, UTP25, GIPC2, SLC4A3, CDIPTOSP, RAD9A, TRPM4, AP3M1, ENSG00000267314, CNN2, ZDHHC20, AC084018.1, TMEM114,
DMTN, KCTD12, CDKL3, ENSG00000260274, ENSG00000261804, RN7SL838P, Y_RNA, PSORS1C1, FAM8A1, ERICH6-AS1, HDHD2, CDC123, FLJ38576, PLEK2, THPO, TLN1, R3HDML, MIR7974, ENSG00000236085, CGN, CAMK2A, LVRN, RIPOR1, MTPAP, SENP6,
MIR4435-2HG, ENSG00000261416, HSD3B7, DLGAP2, ELF4, RNU6-1257P, C8orf33, CNKSR2, MIR4258, Metazoa_SRP, ERICH6, ENSG00000237073, FRG1CP, SRGAP2C, ITPRIPL2, GARIN5A, TRIM67, ENSG00000275515, DGKE, ATG7, CFAP97, AP003385.3, SLC67A2, KRT8P12, KCNB1,
ZNF606, PMF1, LEFTY1, ENSG00000249307, CHSY1, HNRNPM, ENSG00000261575, NKX3-2, KCMF1, SNHG10, MAP1B, ZNF783, SETDB1, PAK1IP1, DDIT3, ASH2LP3, ENSG00000235189, ENSG00000258256, HSCB, ENSG00000233268, SATB1, C1orf105, ENSG00000256825, STK32C, QRICH2,
SMAP1, ENSG00000269800, AC004542.2, ENSG00000234961, CT66, PAAF1, PSMA3, ENSG00000225978, AL513211.1, NTAN1, MSLNL, LINC01656, CD82, GRM8, KCNK4, DYSF, LINC00471, AP001893.3, UMAD1, CALN1, ZFPM2, B4GALT6, MB21D2, ZNF771, CAV1,
RAB1B, SEC62, TAPBPL, PCID2, H2AC25, NRP2, ZNF524, USP15, COX7A2L, AC015631.1, SNCAIP, THBS1, ZNF556, MRPL49, ARL6IP1, SLC2A11, SMARCE1, ADGRL2, TCAF1, API5, FAM241B, ENSG00000250622, UBE2Q2, ENSG00000230530, BASP1,
ZNF71, CHMP4C, ENSG00000184220, PCDHGA12, CDC42EP2, TEX11, RBM34, ENSG00000255513, TMEM260, PLEKHJ1, BCAS3, MCUB, EVPL, TBC1D2B, CCDC63, ZNF605, TRAP1, ZNF233, NGRN, CA7, GAL3ST1, CDH16, TMEM163, ENSG00000269590, AC025280.1,
LOXL1-AS1, PCIF1, ENSG00000273340, PRKG2, LENG8, FBXL5, ZDBF2, HERC1, ENSG00000279879, MCUR1, AMPD3, IMP3, TMBIM1, TTC14-DT, LOC100422526, TPR, CHFR, PROSER3, ENSG00000272980, GJB2, ZER1, MIR6777, ATP5F1A, LRRC78P, RECQL,
BX322557.1, ENTPD8, HSD11B1L, OSBPL10, REL, STX4, TTC32, GPSM2, HDAC2, OGT, GPR166P, PRM1, KLHL7, OVOL1, NOL4, BRMS1L, DDX11L2, PPP1R12A-AS1, SMAP2, SLC25A28, CEBPA-DT, STK4, XYLB, SELENOO, LINC01128,
BHMT, ENSG00000217314, THAP7-AS1, TRPV3, ENSG00000245526, AL356441.1, LRIT1, KANK3, RAB11FIP3, CDC42BPG, ENSG00000260475, EPHB1, COL1A1, ENSG00000259354, NENF, LDLRAD4, GAS2L2, ABHD6, CMTR1, LINC02145, COL8A2, UPP1, AP3B2, UAP1L1, SRRM2,
ENSG00000268266, ATP5F1D, RPS2P37, ADAM29, SPINK2, ARGLU1, ENSG00000263884, ENSG00000225727, TPO, POFUT3, SNORD4B, SDC4, RN7SL835P, HSD17B11, MRGBP, SLC25A24, IQANK1, E2F2, NUP210L, ORAI2, AC135050.5, KIF9, ARHGAP28, ENSG00000261595, AC004597.1,
LOC124904522, LYRM1, ECHS1, ADAMTS3, TPM3, ADCK2, RAB11A, MGME1, NKTR, CPEB1-AS1, SULT2B1, COG8, GALK1, STX7, KRT10, ZBTB42, RPL11, RIOX1, RCOR1, KCNJ10, WDR91, AC004233.3, TMEM222, AC012368.1, CISD1,
AAGAB, SNX30-DT, GTSE1-DT, ENSG00000240063, GPHA2, IP6K2, NRAS, NUP93-DT, SMIM19, ENSG00000243022, TMEM167A, LINC02028, NUDT2, ANLN, ENSG00000251550, ENSG00000159216, ENSG00000237980, ELAC2, ACHE, RNU6-110P, GPR137B, DNAH7, TMEM44, DCTPP1, MAG
